GO term: negative regulation of gluconeogenesis
Species: Gallus gallus
Database: Gene Ontology annotations
Description: Any process that stops, prevents, or reduces the frequency, rate or extent of gluconeogenesis.
Identifier: GO:0045721
Synonyms: down regulation of gluconeogenesis; down-regulation of gluconeogenesis; downregulation of gluconeogenesis
Parent terms: is a regulation of gluconeogenesis; is a negative regulation of biosynthetic process; is a negative regulation of carbohydrate metabolic process; is a negative regulation of small molecule metabolic process
Regulates: negatively regulates gluconeogenesis
Aspect: biological process
Evidence codes: IBA biological aspect of ancestor; IEA electronic annotation; ISS sequence or structural similarity

Genes annotated directly (3):
- CRY1 (cryptochrome circadian regulator 1): involved in, ISS
- FAM132A (family with sequence similarity 132 member A): involved in, IBA
- PGP (phosphoglycolate phosphatase): involved in, IEA; ISS

Genes annotated directly: involved in, IEA (4):
SIK1, EP300, GCK, KAT2A
